uridine transmembrane transport
Canis lupus familiaris, Gene Ontology annotations

The directed movement of uridine, uracil riboside, across a lipid bilayer, by means of some agent such as a transporter or pore.

Identifier: GO:0015862
Parent terms: is a pyrimidine nucleoside transport; is a pyrimidine-containing compound transmembrane transport; is a nucleoside transmembrane transport
Aspect: biological process
Evidence codes: IBA biological aspect of ancestor; IEA electronic annotation

Genes annotated directly (2):
- SLC29A1 (solute carrier family 29 member 1): involved in, IBA; IEA
- SLC29A2 (solute carrier family 29 member 2): involved in, IBA; IEA

Genes annotated directly: involved in, IEA (4):
SLC28A3, A0A8I3MH80, A0A8I3MH62, SLC29A3
